Organism: Rattus norvegicus
Source: Rat Genome Database disease ontology annotations
Evidence codes: ISO sequence orthology

Genes annotated directly (1):
- Kif1c (kinesin family member 1C): ISO from CTD; ISO from OMIM; ISO from ClinVar PMID:16199547

Disease: spastic ataxia 2
A spastic ataxia that is characterized by cerebellar ataxia, spasticity and peripheral neuropathy in the first two decades of life, has material basis in homozygous mutation in the KIF1C gene on chromosome 17p13.
Identifier: DOID:0050941
Synonyms: spastic ataxia 2, autosomal recessive; SPAX2
Parent terms: is a autosomal recessive disease; is a spastic ataxia; is a hereditary spastic paraplegia
